# PERIPHERAL NERVOUS SYSTEM

Organism: Homo sapiens
Source: Enrichr library TISSUES Curated 2025
Set type: genes or proteins expressed in a tissue or cell type
Resource: https://tissues.jensenlab.org/Search

Genes (192):
ABCG2 ABLIM2 ACTN2 ADAMTSL2 ADRA2A AHCYL1 ALKBH3 ALPL AOC3 APOBEC2 ARHGAP36 ARHGEF16 ASPNAT ATAD1 ATF7IP BMPR1B BRCA1 BRD2 BTNL9 C1S CADPS CBX7 CCDC125 CCDC80 CCT7
CEP170B CEP78 CERCAM CERK CHCHD2 CKMT1A CKMT1B CLTC CLUH COL18A1 CPSF4 CRTC2 CSTF3 CTNNA2 CXCL10 CYB561 DCAF12 DLG5 DLGAP4 DNALI1 DNM1 DNMT3A DUSP10 DUSP15 ECEL1
EGFLAM EGR1 EIF4G3 ERC2 ETFRF1 FAM133B FAM180B FBXL4 FBXO38 FBXO42 FKBP9 FMNL3 FXR2 GALNT1 GGT5 GNAZ GPAT3 GPIHBP1 GRK2 GSTM5 HCFC1R1 HDAC7 HEATR5A HJV HOXD8
HSPA1A HSPA1B IFT54 IL4I1 INF2 KANSL1 KANSL3 KCNH5 KCNK12 KLKB1 LGALS7B LIMS2 LITAF LMO4 LMOD1 LUC7L3 MAGED4 MAGED4B MAP3K3 MAP6 MAU2 MCAM MEMO1 MFAP1 MFAP4
MFSD6 MGAT4B MGAT5B MMRN1 MPHOSPH8 MPPE1 MYO5C MYOM2 NBAS NISCH NKAPD1 NMUR1 NPIPB3 NR1D1 OLFM4 OLFML2B PARP6 PEG10 PICALM PLVAP PRX PSMC3 PTMA PWWP3A RAB13
RAB5B RAMP3 RGN RNPEPL1 RPL3 RPL3L RTN1 RTTN RUSC2 SBDS SDAD1 SEC31A SELENOP SELENOW SEPHS1 SETX SFI1 SFRP5 SFXN1 SGPP1 SH3BGRL SLC1A4 SLC25A4 SLC35D3 SLC45A3
SLN SLTM SMIM29 SORBS3 SOX18 SOX9 SPARC SPRY1 SREK1IP1 SUGP1 SYT1 TAB1 TADA2B TBC1D10B TEAD3 TEFM THBS4 THSD1 TMEM120A TMEM150A TMEM267 TMEM81 TMPRSS2 TNFRSF1B TNPO2
TNRC6A UBE2E3 UBQLN4 VGF VIT WLS YWHAZ ZCCHC24 ZNF544 ZNF554 ZNF608 ZNF703 ZNF768 ZNF774 ZNF784 ZNF83 ZNF839
